protein folding
Candida parapsilosis CDC317, Gene Ontology annotations

The process of assisting in the covalent and noncovalent assembly of single chain polypeptides or multisubunit complexes into the correct tertiary structure.

Identifier: GO:0006457
Parent terms: is a cellular process; part of protein maturation
Child terms with annotated genes: 'de novo' protein folding (1); protein refolding (1)
Aspect: biological process
Evidence codes: IEA electronic annotation

Genes annotated directly: acts upstream of or within, IEA (18):
- CPAR2_210590 (aspartyl aminopeptidase)
- CPAR2_101980 (uncharacterized protein)
- CPAR2_304140 (uncharacterized protein)
- CPAR2_500940 (tubulin-binding prefolding complex subunit)
- GIM5 (Gim5p)
- CYP1 (peptidylprolyl isomerase)
- CPAR2_503500 (uncharacterized protein)
- MDJ1 (Mdj1p)
- CPAR2_602430 (uncharacterized protein)
- CPAR2_405350 (tubulin-binding prefolding complex subunit)
- CPAR2_209200 (tubulin-binding prefolding complex subunit)
- CYP5 (peptidylprolyl isomerase family protein)
- MGE1 (Mge1p)
- HSP60 (chaperone ATPase)
- YDJ1 (type I HSP40 co-chaperone)
- SSC1 (Hsp70 family ATPase)
- CDC37 (Cdc37p)
- CPAR2_206000 (uncharacterized protein)

Further genes annotated to more specific terms (2):
- HSP104 (chaperone ATPase)
- CPAR2_401590 (uncharacterized protein)
